tRNA pseudouridine(32) synthase activity
Canis lupus familiaris, Gene Ontology annotations

Catalysis of the reaction: uridine(32) in tRNA = pseudouridine(32) in tRNA.

Identifier: GO:0160151
Parent terms: is a tRNA pseudouridine synthase activity
Aspect: molecular function
Evidence codes: IEA electronic annotation

Genes annotated directly (1):
- RPUSD2 (RNA pseudouridine synthase domain containing 2): enables, IEA
